microRNA set: KLF9
Species: Homo sapiens
Database: miEAA, NPInter mature

microRNAs (89):
hsa-miR-1323, hsa-miR-1261, hsa-miR-181c-3p, hsa-miR-1183, hsa-miR-486-3p, hsa-miR-3180-3p, hsa-miR-668-3p, hsa-miR-200a-3p, hsa-miR-607, hsa-miR-205-3p, hsa-miR-1283, hsa-miR-548f-3p, hsa-miR-548g-3p, hsa-miR-579-3p, hsa-miR-513a-3p, hsa-miR-664a-3p, hsa-miR-30e-3p, hsa-miR-524-3p, hsa-miR-93-3p, hsa-miR-548d-3p, hsa-miR-30d-3p, hsa-miR-549a-3p, hsa-miR-3198, hsa-miR-190a-5p, hsa-miR-141-3p,
hsa-miR-181b-5p, hsa-miR-548e-3p, hsa-miR-335-3p, hsa-miR-4298, hsa-miR-606, hsa-miR-181a-3p, hsa-miR-491-3p, hsa-miR-382-3p, hsa-miR-370-3p, hsa-miR-655-3p, hsa-miR-2115-3p, hsa-miR-493-3p, hsa-miR-148a-3p, hsa-miR-196a-3p, hsa-miR-200c-3p, hsa-miR-429, hsa-miR-3128, hsa-miR-449c-3p, hsa-miR-628-3p, hsa-miR-130b-3p, hsa-miR-877-3p, hsa-miR-548x-3p, hsa-miR-545-3p, hsa-miR-361-3p, hsa-miR-4262,
hsa-miR-190b-5p, hsa-miR-345-5p, hsa-miR-526b-3p, hsa-miR-24-2-5p, hsa-miR-30a-3p, hsa-miR-4309, hsa-miR-379-3p, hsa-miR-520d-3p, hsa-miR-649, hsa-miR-651-5p, hsa-miR-34c-3p, hsa-miR-516b-3p, hsa-miR-3143, hsa-miR-30b-3p, hsa-miR-1302, hsa-miR-299-3p, hsa-miR-24-1-5p, hsa-miR-374b-3p, hsa-miR-3163, hsa-miR-3074-3p, hsa-miR-577, hsa-miR-30c-1-3p, hsa-miR-181d-5p, hsa-miR-3138, hsa-miR-548c-3p,
hsa-miR-548a-3p, hsa-miR-548o-3p, hsa-miR-3153, hsa-miR-1284, hsa-miR-29a-3p, hsa-miR-374a-3p, hsa-miR-200b-3p, hsa-miR-548p, hsa-miR-500a-3p, hsa-miR-452-3p, hsa-miR-590-3p, hsa-miR-767-3p, hsa-miR-4268, hsa-miR-3120-3p
